Organism: Homo sapiens
Source: Enrichr library Rare Diseases GeneRIF Gene Lists
Set type: genes associated with a disease
Resource: https://www.ncbi.nlm.nih.gov/gene/about-generif

Genes (11):
- HLA-A (major histocompatibility complex, class I, A)
- HLA-B (major histocompatibility complex, class I, B)
- AQP1 (aquaporin 1 (Colton blood group))
- WNT2 (Wnt family member 2)
- TGFB1 (transforming growth factor beta 1)
- IGF1 (insulin like growth factor 1)
- SERPINA1 (serpin family A member 1)
- CCL2 (C-C motif chemokine ligand 2)
- IL6 (interleukin 6)
- PTX3 (pentraxin 3)
- HLA-C (major histocompatibility complex, class I, C)

Gene list: Peyronie disease
